GO term: RNA polymerase II general transcription initiation factor binding
Species: Drosophila melanogaster
Database: Gene Ontology annotations
Description: Binding to a basal RNA polymerase II transcription factor, any of the factors involved in formation of the preinitiation complex (PIC) by RNA polymerase II and defined as a basal or general transcription factor.
Identifier: GO:0001091
Synonyms: RNA polymerase II basal transcription factor binding
Parent terms: is a RNA polymerase II complex binding; is a general transcription initiation factor binding
Child terms with annotated genes: TFIIA-class transcription factor complex binding (4); TFIIB-class transcription factor binding (1); TFIID-class transcription factor complex binding (2); TFIIF-class transcription factor complex binding (2); TFIIH-class transcription factor complex binding (3)
Aspect: molecular function
Evidence codes: IPI physical interaction

Genes annotated directly (4):
- p53 (p53): enables, IPI with Taf3 PMID:18549481
- Taf3 (TBP-associated factor 3): enables, IPI with Taf10 PMID:11438666
- Tbp (TATA binding protein): enables, IPI with Taf1 PMID:8170939
- Trl (Trithorax-like): enables, IPI with Taf3 PMID:18367161

Further genes annotated to more specific terms (9):
- TfIIFalpha (Transcription factor IIFalpha)
- Trf2 (TATA box binding protein-related factor 2)
- TfIIA-L (Transcription factor IIA L)
- Taf4 (TBP-associated factor 4)
- TfIIEbeta (Transcription factor IIEbeta)
- TfIIEalpha (Transcription factor IIEalpha)
- e(y)2 (enhancer of yellow 2)
- Trf (TBP-related factor)
- TfIIFbeta (Transcription factor TFIIFbeta)
